Set: Hematopoietic MOLT-4 BTO:0000873 P003361
Species: Homo sapiens
Database: Enrichr library ProteomicsDB 2020
Set type: proteins with high abundance in a cell line or tissue by mass spectrometry
Resource: https://www.proteomicsdb.org/

Genes (373):
ETF1, HSP90AB2P, FEN1, HMGB3, PFDN4, PAK2, WDR1, PPIA, MOB1A, ARHGAP39, BARD1, VAT1, GNAI2, CBX3, AP1S1, PRR12, PDCD6IP, USP40, FAAP100, HSP90AA1, STAT5B, NRF1, TAF4, SRRM1, PGM2,
GINS4, HPRT1, PGRMC2, VPS13D, PDCD10, PHF21A, TPCN1, MYG1, GSS, APRT, GRPEL1, FKBP3, UBE2K, BCAT1, GDI2, DTYMK, TPD52, GTF2IRD1, ARPC4, ERAP1, PGAM1, GSTM2, ERAP2, DHX15, LRRC20,
RXRB, XPO1, PLCG1, CORO1A, SENP6, SIK2, GAMT, POLI, KIAA1143, TSN, UHRF1, ATIC, MT-CO2, FDFT1, TBX3, PDS5A, RAD54L2, RPIA, SLC25A6, REST, RAB21, CASP2, SYPL1, EIF4H, FABP5,
HNRNPD, PHF12, ADA, LIG1, LBR, NPEPPS, CD81, DCAF16, PTPRA, LUC7L2, RFK, MAT2A, SRP14, PSPH, SASH3, NAP1L1, UBE2A, PDCD2, GUK1, TIMM17B, GCFC2, MYH10, UBE2L3, EIF5, RUVBL1,
NARF, ZBTB2, THEMIS, ACTBL2, RBBP4, RAB7A, XRCC6, NUCB2, MNT, PDCD6, FBXO11, VPS35, BDH2, RAB11B, POLE3, ASF1B, BCOR, MCM7, GSDMD, CFL1, AHCY, MED23, RPE, XRCC5, MND1,
TRMT2B, CHN1, RGL2, PIN1, TNRC18, CLGN, ATXN10, NKIRAS2, CDKN2C, MCM6, TPRKB, NAA50, HDAC4, TMPO, TIMELESS, PDE6D, GRAP2, NUDT8, ITCH, MTHFD1L, ACACA, IDH2, PDSS1, GINS3, VAV3,
MANSC1, TMEM33, KPNB1, PXMP2, DCTPP1, PCBP1, MCM3, PCBP2, SND1, SPN, DGKE, DDB1, RAVER1, CSE1L, FAM169A, AP4S1, PHGDH, OSTF1, ACTG1, TBC1D1, HAT1, STMN1, GSTM1, PGM2L1, PPM1E,
AIP, KDM6A, ITPA, NUDT21, NDEL1, NAP1L4, RAB28, KHSRP, SARS1, PTGES3, MICALL1, TRIM33, NEDD4, PRKDC, BID, PROX1, PXK, CSPP1, CPNE1, BUD31, PGLS, PGK1, DIS3L2, RASA2, PSAT1,
ASRGL1, TNPO3, LETMD1, ARHGDIA, PSMD10, NME2, STARD13, NISCH, STIP1, ITGB8, TRIM28, PAICS, ARMC7, DRG1, ANXA11, HAPLN1, RB1, DNM2, UNG, QDPR, LSM1, SRSF11, RPP25L, ACAT2, EXOC6,
PRPSAP1, BTF3, PTP4A2, PAFAH1B3, PFAS, EVI5, TUBB, GAPDH, TPI1, HSPA4, TTC31, MT-ATP6, ANXA1, AP3M2, YARS1, LRPPRC, RNASEH2C, CARHSP1, ATP5F1A, ENO1, ACLY, C5, HDDC2, POLD1, CD3D,
CHD1L, SH2D1A, DPYSL2, DHX34, PTPRCAP, CDK6, TBC1D8B, EIF1AY, KATNAL2, LARP6, LAMP2, SPTBN1, PYGM, PPP1R14B, NCAPD3, PIAS1, GLO1, CYB5B, MAPKAP1, PPP2R1A, SREBF2, ELOVL5, UFC1, SAE1, HSPA8,
OLA1, GTF2I, IPO5, DUT, RAB39A, TEX30, NASP, FHIP2B, MAGOHB, POLE4, SHMT2, TMEM109, NAA25, FANCI, CD47, MCM2, MCM4, SLC7A1, ABCE1, APEX1, EPC1, AHDC1, GART, SCAF8, THAP2,
ADAT1, SOD1, CASZ1, BLOC1S2, GPT2, TTI2, PFDN5, UBA1, COPZ1, STAG2, RBM39, LMTK2, RAP1GDS1, ITGA4, MARF1, SFPQ, RBL1, RAN, PFDN2, TTC21B, TRERF1, NTMT1, TUBB8, SATB1, COPS8,
ARL2BP, ACOT7, RAC2, ZAP70, ATP5F1B, PDZD11, SNX14, ARPC5, HSD17B10, DAZAP1, GSTM4, MAT2B, LCP1, CTPS1, GSTP1, C1orf52, CBFA2T2, NEO1, CAND1, SEPTIN6, RERE, FCER1G, DHPS, HSP90AB1, ARHGDIB,
MTHFD1, STK39, ADISSP, PPP4R3A, KIF15, RUVBL2, CTHRC1, OSBPL5, CD3E, HMGCR, LRRC57, AARS1, UBE2V1, DCAF5, PRAF2, XPO5, PSMC3IP, PGD, LYST, LATS1, ACP1, LANCL1, PLXNA2
